Gene set: protein K29-linked ubiquitination
Species: Homo sapiens
Database: Harmonizome dataset GO Biological Process Annotations 2023
Description: A protein ubiquitination process in which a polymer of ubiquitin, formed by linkages between lysine residues at position 29 of the ubiquitin monomers, is added to a protein. K29-linked ubiquitination targets the substrate protein for degradation. (Gene Ontology, GO_0035519)
Link: http://amigo.geneontology.org/amigo/term/GO_0035519
Set type: biological process
Association: gene-biological process associations from curated gene annotations
Measurement: association by literature curation

Genes (9):
ITCH LOC122513141 PRKN RNF167 RNF186 UBE2D4 UBE2S UBE2T UBE3C
